Organism: Rattus norvegicus
Source: Rat Genome Database disease ontology annotations
Evidence codes: IMP mutant phenotype; ISO sequence orthology

Genes annotated directly (20):
- Adnp (activity-dependent neuroprotector homeobox): ISO from ClinVar PMID:25741868
- Card11 (caspase recruitment domain family, member 11): ISO from ClinVar PMID:28492532
- Dock8 (dedicator of cytokinesis 8): ISO from ClinVar
- Dyrk1a (dual specificity tyrosine phosphorylation regulated kinase 1A): ISO from ClinVar PMID:25741868
- Flg (filaggrin): susceptibility, ISO PMID:38564302
- Fzd6 (frizzled class receptor 6): ISO from ClinVar PMID:25741868
- Grin2b (glutamate ionotropic receptor NMDA type subunit 2B): ISO from ClinVar PMID:25741868
- Ifnl3 (interferon, lambda 3): ISO from CTD PMID:22295096
- Il13 (interleukin 13): ISO PMID:22038918
- Il5 (interleukin 5): ISO PMID:22077487
- Madcam1 (mucosal vascular addressin cell adhesion molecule 1): IMP PMID:14670821
- Ncf4 (neutrophil cytosolic factor 4): ISO from ClinVar PMID:28492532
- Nlrp3 (NLR family, pyrin domain containing 3): ISO from CTD PMID:19767079
- Osmr (oncostatin M receptor): ISO from ClinVar PMID:25741868
- Ppp2r5d (protein phosphatase 2, regulatory subunit B', delta): ISO from ClinVar
- Scn2a (sodium voltage-gated channel alpha subunit 2): ISO from ClinVar PMID:16199547
- Slc11a1 (solute carrier family 11 member 1): ISO from CTD PMID:16597321
- Spink5 (serine peptidase inhibitor, Kazal type 5): ISO from ClinVar PMID:25741868
- Stat3 (signal transducer and activator of transcription 3): ISO from ClinVar
- Stxbp1 (syntaxin binding protein 1): ISO from ClinVar PMID:20887364

Further genes annotated to more specific terms (4):
Ahr, Vps13b, Ezh1, Psmc5

Disease: food allergy
A hypersensitivity reaction type I disease that is an abnormal response to a food, triggered by the body's immune system.
Identifier: DOID:3044
Synonyms: food allergies; food hypersensitivity
Parent terms: is a gastrointestinal allergy; is a Immediate Hypersensitivity
Child terms with annotated genes: fruit allergy (2); milk allergy (5); egg allergy (1)
